Transcription factor: KLF12 (KLF transcription factor 12)
Species: Homo sapiens
Database: ChEA3 tissue library, hematopoietic
Content: genes co-expressed with the factor in samples of this tissue

Co-expressed genes (300):
HSFY3P, RP11-629O1.4, MRPL35P2, CFH, FAM90A26, NIPAL2, FAM90A11, AC007919.18, NPIPB11, RP11-631M6.3, MAPRE3, ZBTB25, C22orf15, TXNRD2, SLC20A2, TTC5, RP11-508N22.9, TYSND1, RP11-562I5.2, CTD-2547E10.6, RGN, CH17-264B6.3, PMPCA, RP11-508N22.6, SHMT1,
RP11-757G14.3, NBPF26, SLC35B4, RPS2P52, USP31, ZDHHC23, GSG1L, KCTD3, USP33, RP11-848P1.9, RHOT1, RPL21P134, RP11-472I20.5, SAMTOR, PLA2R1, CTA-313A17.2, RP11-12N13.1, PDZK1P1, BCRP4, NUP214, CTD-2192J16.17, SAMD8, RPL23AP63, WDFY3, RP11-807C20.2,
GFOD1, LRRC63, SPAG9, FTH1P3, AKR1C2, ZNRF3, RPL36P2, AC136352.3, HIRA, LCMT1, HS6ST1, RP11-178A10.3, HSPA9P1, NFE2L3P1, ZNF106, NEK7, TPTE2, HMGB3P22, PCNX1, PGAM1P11, AASS, AIMP1, ARAP2, RP3-425C14.6, NR1D2,
BMP1, RPL23AP46, BET1L, STPG2, PPP1R10, FARP1, RP11-268I9.1, TBC1D4, RP11-266K4.1, WARS2, RP11-15E18.5, KHDRBS2, PTK2, RP11-444E17.6, MACF1, SUGCT, ADAM9, TES, SULT1C4, PEX13, AC100821.1, UBE2V1P11, RP11-215P8.1, CNOT7, CLTC,
RB1CC1, C1RL, FBXO17, NLRP9, NFE2L3, ATP6AP1L, RP11-296A18.5, LIAT1, GDPD1, NR6A1, HNRNPH1, ERO1A, ZSCAN25, AC114812.9, DHTKD1, OSBPL10, SLC35G1, SEPTIN7P9, FTCDNL1, CCDC160, C21orf58, EXOC3L4, KHDRBS1, MIF4GD, RPS2P45,
SLC30A7, RUFY1, PMS2P6, CTD-2026D20.3, LUC7L, GPATCH2, KCNJ11, DNAJC27, AC092881.1, ARID3C, KIF27, PLPP1, CD99P1, PCYT1A, TIAL1, GADL1, CIMAP2, INSR, JMY, TMEM267, HERC3, NSUN4, RIMOC1, MNAT1, BMPR2,
RIN1, CA15P2, PACS2, SNRNP25, CDC50B, RP11-665C16.1, RP11-861L17.2, RSPH1, CNN2P2, KCNK17, ZNF705CP, AP000457.2, RP11-192C21.3, NIPA2P4, GRAMD4P5, TMEM82, CTD-2537L20.1, MTCYBP6, OR9P1P, RP11-737G21.1, GOLGA2P11, ZNF208, PICK1, LHFPL4, EFNA5,
AC013410.2, RP11-613M5.1, RP5-961K14.1, AC018696.1, RP5-903E17.2, PRAMEF26, USP39, TYR, MRPL9, GRM2, THUMPD3, RP1-169I5.4, ADIG, MPHOSPH9, C11orf91, AC004022.7, PSMD11, RBMS1P1, SUSD3, PLAAT3, DAZ3, CYP11B2, SPTBN1, GRM3, CASP4,
RP4-761I2.5, RP11-320N7.1, RP11-758H6.1, RP11-44I10.5, DAZ1, OR10G8, BRD9P1, EPB41L4B, PLXNC1, EEF1DP1, ERC2, PACC1, PPP1R26P5, AC034198.7, PRAMEF27, PCDHB14, ATAD5, PAGE4, CLEC1A, GRPEL2P1, P2RX6P, GSTA1, ATP2A1, FLT3, SHMT1P1,
HIKESHI, ZDHHC4P1, CTD-2197M16.1, GOLT1B, RP11-262H14.11, OR52M1, NAV2, TBC1D12, PMS2P7, DEFB121, AKR1C4, SQSTM1P1, SLC28A2, DACH1, RP3-340H11.2, ANKRD54, SNCAIP, FTH1P10, GSTA12P, RABEP1, CBY3, LRP4, PRAMEF9, YWHAEP4, AC105052.1,
UPF3B, ELOVL1, KB-1396H2.2, USP40, MTCO1P48, RP11-313P13.4, DNAJB7, CYCSP49, PIK3R6, PTK7, RP11-331H2.4, AK4P5, BRDTP1, UMODL1, OR10A7, EIF4BP6, DENND2B, C19orf18, SLC22A24, RP11-794P6.2, MT1XP1, LYSMD4, NAV1, DAZ2, RPL31P47,
MAP9, RRP36, ANKRD39, ADGRV1, KRTAP19-2, ABCD1P5, TM7SF3, DCP1B, VPS36, CBX3P2, RICTOR, MTHFD1L, RC3H1, IMP3P1, RIPK4, SPIN1, MEGF11, RP11-751L19.1, PTCHD3P2, KBTBD12, GLI2, DPEP2, UBN2, A4GNT, HOPX
